Gene set: Carditis
Species: Homo sapiens
Database: Enrichr library PheWeb 2019
Set type: genes mapped to variants associated with a trait
Resource: http://pheweb.sph.umich.edu/

Genes (23):
AHCYL2, BCR, CLUL1, CNTN1, EIPR1, FAM135A, FBXO39, FRG1BP, GAS7, HS3ST4, KRT71, MCTP2, METTL15, MMRN1, NRG3, PPP1R3B, PRKD1, SDHAF4, TEKT1, TG, TOX, TP63, ZNF827
